Organism: Mus musculus
Source: Mouse Genome Informatics, Mammalian Phenotype annotations of single-gene genotypes (part 3 of 5)

Genes whose perturbation gives this phenotype, continued:
- Crim1: Crim1<tm1(GFP/cre/ERT2)Pzg>/Crim1<+>; Crim1<tm1Dpen>/Crim1<tm1Dpen> PMID:22511315
- Adarb1: Adarb1<tm1.1Eme>/Adarb1<tm1.1Eme> PMID:16382140
- Cyp2s1: Cyp2s1<tm1Ding>/Cyp2s1<tm1Ding> PMID:23073733
- Gpr151: Gpr151<tm1Dgen>/Gpr151<tm1Dgen>
- Lvrn: Lvrn<em1Osb>/Lvrn<em1Osb> PMID:30745494
- Cyp4f18: Cyp4f18<tm1.2Pchr>/Cyp4f18<tm1.2Pchr> PMID:24632148
- Mrc2: Mrc2<tm1Bug>/Mrc2<tm1Bug> PMID:12668656
- Rnf157: Rnf157<Gt(IST14744E5)Tigm>/Rnf157<Gt(IST14744E5)Tigm> PMID:25342469
- Tnp2: Tnp2<tm1Mzh>/Tnp2<tm1Mzh> PMID:11585907; Tnp2<tm1Wen>/Tnp2<tm1Wen> PMID:11385107
- Gabra4: Gabra4<tm1Dgen>/Gabra4<tm1Dgen>
- Map2k2: Map2k2<tm1Chrn>/Map2k2<tm1Chrn> PMID:12832465
- Clip2: Clip2<tm1Gal>/Clip2<tm1Gal> PMID:12195424
- Dnm3: Dnm3<tm1.2Pdc>/Dnm3<tm1.2Pdc> PMID:21689597
- Scn1b: Scn1b<tm2Isom>/Scn1b<tm2Isom> PMID:17868089
- Ext1: Ext1<tm1Vcs>/Ext1<tm1Vcs>
- Kirrel3: Kirrel3<tm1.1Tbh>/Kirrel3<tm1.1Tbh> PMID:27430022
- Syt2: Syt2<tm2Sud>/Syt2<tm2Sud>
- Ugcg: Ugcg<tm4Rlp>/Ugcg<tm4Rlp> PMID:16283624
- Vil1: Vil1<tm1Gum>/Vil1<tm1Gum> PMID:9438428
- Rmdn3: Rmdn3<Gt(OST197572)Lex>/Rmdn3<Gt(OST197572)Lex>
- Ntf3: Ntf3<tm2Jae>/Ntf3<tm2Jae> PMID:10195193; Ntf3<tm1Esm>/Ntf3<tm1Esm> PMID:10492008
- Jup: Jup<tm2.1Chen>/Jup<tm2.1Chen> PMID:25705887
- Hand2os1: Hand2os1<em2Eno>/Hand2os1<em2Eno> PMID:27783597; Hand2os1<em1Shx>/Hand2os1<em1Shx> PMID:29420831; Hand2os1<em3Shx>/Hand2os1<em3Shx> PMID:29420831
- Cdkal1: Cdkal1<tm1.1Tomik>/Cdkal1<tm1.1Tomik> PMID:21841312
- Pcif1: Pcif1<em2Rspi>/Pcif1<em2Rspi> PMID:32814042
- Bex2: Bex2<tm1Kami>/Bex2<+> PMID:25143383; Bex2<tm1Kami>/Y PMID:25143383
- Foxh1: Foxh1<tm2.1(Foxh1)Cvw>/Foxh1<tm2.1(Foxh1)Cvw> PMID:25511461; Foxh1<tm3.1(Foxh1*)Cvw>/Foxh1<tm3.1(Foxh1*)Cvw> PMID:25511461
- Apobec3: Apobec3<tm1Msn>/Apobec3<tm1Msn> PMID:16055735
- Apool (apolipoprotein O-like): Apool<Gt(AC0470)Wtsi>/Y
- Cxcr1: Cxcr1<tm1Dgen>/Cxcr1<tm1Dgen>
- Glod5: Glod5<Gt(111.1G4)Cmhd>/Y
- Rhot2: Rhot2<tm1(KOMP)Wtsi>/Rhot2<tm1(KOMP)Wtsi> PMID:27705781
- Zyx: Zyx<tm1Mbk>/Zyx<tm1Mbk> PMID:12482962
- Spopl: Spopl<tm1(KOMP)Vlcg>/Spopl<tm1(KOMP)Vlcg> PMID:27930311
- 1700034J05Rik: 1700034J05Rik<tm1b(KOMP)Wtsi>/1700034J05Rik<tm1b(KOMP)Wtsi> PMID:27357688
- Axd (axial defects): Axd/Axd<+> PMID:2218945
- Hcn4 (hyperpolarization-activated, cyclic nucleotide-gated K+ 4): Hcn4<tm1(cre/ERT2)Anlu>/Hcn4<+> PMID:18538341; Hcn4<tm1Sev>/? PMID:17258700
- Rflna: Rflna<tm1Tfur>/Rflna<tm1Tfur> PMID:24436304
- Zap70: Zap70<m1Saka>/Zap70<+> PMID:14647385
- Gcat: Gcat<em1Jiha>/Gcat<em1Jiha> PMID:29323231
- Ehd3: Ehd3<tm1.2Haba>/Ehd3<tm1.2Haba> PMID:21408024
- Atr (ataxia telangiectasia and Rad3 related): Atr<tm1.1Twgl>/Atr<tm1.1Twgl> PMID:19504344
- Rhbg: Rhbg<tm1Rc>/Rhbg<tm1Rc> PMID:16077082
- Pak6 (p21 (RAC1) activated kinase 6): Pak6<tm1Amin>/Pak6<tm1Amin> PMID:18675265
- Rab3c: Rab3c<tm1Sud>/Rab3c<tm1Sud> PMID:15269275
- Klc3: Klc3<em1Jvt>/Klc3<em1Jvt> PMID:37776549; Klc3<em2Jvt>/Klc3<em2Jvt> PMID:37776549; Klc3<em3Jvt>/Klc3<em3Jvt> PMID:37776549
- Minpp1: Minpp1<tm1Prr>/Minpp1<tm1Prr> PMID:10938126
- Tagln (transgelin): Tagln<tm1Msp>/Tagln<tm1Msp> PMID:11158319; Tagln<tm2(cre)Yec>/Tagln<tm2(cre)Yec> PMID:16484601; Tagln<tm1Liw>/Tagln<tm1Liw> PMID:20428474
- F2: F2<tm1Jld>/F2<tm1Jld> PMID:18927430
- Mir133a-1: Mir133a-1<tm1Eno>/Mir133a-1<tm1Eno> PMID:19015276; Mir133a-1<tm1.1Eno>/Mir133a-1<tm1.1Eno> PMID:19015276
- Ccr1l1: Ccr1l1<tm1Dgen>/Ccr1l1<tm1Dgen>
- Rab8b: Rab8b<tm1.2Aha>/Rab8b<tm1.2Aha> PMID:24213529
- Polr2a: Polr2a<tm1Cdn>/Polr2a<tm1Cdn> PMID:10071215; Polr2a<Tn(pb-CAG-GCaMP5g,-tdTomato)Tvrd>/Polr2a<Tn(pb-CAG-GCaMP5g,-tdTomato)Tvrd>; Polr2a<Tn(pb-CAG-GCaMP5g)Tvrd>/Polr2a<Tn(pb-CAG-GCaMP5g)Tvrd> PMID:25155958
- Hbegf: Hbegf<tm1Mek>/Hbegf<tm1Mek> PMID:12621152; Hbegf<tm1.1Mek>/Hbegf<+> PMID:12621152
- Mustn1: Mustn1<tm1a(EUCOMM)Wtsi>/Mustn1<tm1a(EUCOMM)Wtsi> PMID:38458566
- Cacng6 (calcium channel, voltage-dependent, gamma subunit 6): Cacng6<Gt(OST322893)Lex>/Cacng6<Gt(OST322893)Lex>
- Wnt8a: Wnt8a<tm1(KOMP)Vlcg>/Wnt8a<tm1(KOMP)Vlcg> PMID:23041177
- Muc1: Muc1<tm1.1(cre/ERT2)Lcm>/Muc1<tm1.1(cre/ERT2)Lcm> PMID:20377894
- Mgat4b: Mgat4b<tm1Jxm>/Mgat4b<tm1Jxm>
- Rdh10: Rdh10<tm1Ics>/Rdh10<tm1Ics> PMID:21930923
- Scube3: Scube3<tm1Dgen>/Scube3<tm1Dgen> PMID:20957652; Scube3<tm1(KOMP)Vlcg>/Scube3<tm1(KOMP)Vlcg> PMID:23383134
- Ftx: Ftx<tm1.1Oka>/Y PMID:24899465; Ftx<tm1.1Oka>/Ftx<+> PMID:24899465
- Ptpn11: Ptpn11<tm1Rbn>/Ptpn11<+> PMID:8702915; Ptpn11<tm1.1Rbns>/Ptpn11<tm1.1Rbns> PMID:19541608; Ptpn11<tm1Ckq>/Ptpn11<+> PMID:21930766
- Gp2: Gp2<tm1Awl>/Gp2<tm1Awl> PMID:15385539
- Uba6: Uba6<tm1Whpr>/Uba6<tm1Whpr> PMID:23499007
- Ankrd17: Ankrd17<Gt(PT1-ATG)114Wrst>/Ankrd17<Gt(PT1-ATG)114Wrst> PMID:11165478
- Slc27a2: Slc27a2<tm1Kds>/Slc27a2<tm1Kds> PMID:12719378
- Birc6: Birc6<Gt(pT1Betageo)2Ruiz>/Birc6<Gt(pT1Betageo)2Ruiz> PMID:12904583
- Tek: Tek<tm1.1Vlcg>/Tek<tm1.1Vlcg> PMID:23918385
- Adgrl3: Adgrl3<tm1Sud>/Adgrl3<tm1Sud> PMID:30792275
- Ggta1: Ggta1<tm1Jbl>/Ggta1<tm1Jbl> PMID:7545161
- Ccdc80 (coiled-coil domain containing 80): Ccdc80<tm1Ftk>/Ccdc80<tm1Ftk> PMID:25053805
- Omg (oligodendrocyte myelin glycoprotein): Omg<tm1.2Bzh>/Omg<tm1.2Bzh> PMID:19672953; Omg<tm1.3Bzh>/Omg<tm1.3Bzh> PMID:19672953
- App: App<tm1Sud>/App<tm1Sud>; App<tm3.1Umu>/App<tm3.1Umu> PMID:20140888; App<tm2.1Zhe>/App<tm2.1Zhe> PMID:20855613; 1 more
- Ern1: Ern1<tm2.1Rjk>/Ern1<tm2.1Rjk> PMID:21407177
- Kpna3 (karyopherin subunit alpha 3): Kpna3<tm1Bdr>/Kpna3<tm1Bdr> PMID:21479251
- Stk3: Stk3<tm1Dlim>/Stk3<tm1Dlim> PMID:19786569; Stk3<tm1.1Yy>/Stk3<tm1.1Yy> PMID:20080598
- Ighm: Ighm<tm2.1Che>/Ighm<tm2.1Che> PMID:10640761
- Ehmt2 (euchromatic histone lysine N-methyltransferase 2): Ehmt2<tm1Bzhu>/Ehmt2<tm1Bzhu> PMID:25637356
- Gak: Gak<tm2Legr>/Gak<tm2Legr> PMID:18434600
- Aldh3b2: Aldh3b2<em1Akih>/Aldh3b2<em1Akih> PMID:34370553
- Smg6: Smg6<Tg(SMN1*delta5)1Pks>/Smg6<+>
- Rarg: Rarg<tm2Ipc>/Rarg<tm2Ipc> PMID:8388780
- Dhps: Dhps<tm1Itl>/Dhps<+> PMID:21389784
- Smtn: Smtn<tm2Gve>/Smtn<tm2Gve> PMID:16285958
- Col4a6 (collagen, type IV, alpha 6): Col4a6<tm1Jrs>/Y PMID:17418794
- Aco1: Aco1<tm1.1Mwh>/Aco1<tm1.1Mwh> PMID:16283625; Aco1<tm1.2Mwh>/Aco1<tm1.2Mwh> PMID:15208438
- Pfn1: Pfn1<tm1Foxp>/Pfn1<tm1Foxp> PMID:23000962
- Ptpdc1: Ptpdc1<tm1Lex>/Ptpdc1<tm1Lex> PMID:26306008
- Zfp110: Zfp110<tm1Mpin>/Zfp110<tm1Mpin> PMID:10545116
- Aldh7a1: Aldh7a1<Gt(OST281597)Lex>/Aldh7a1<Gt(OST281597)Lex>
- Cd28 (CD28 antigen): Cd28<tm2.1Jmg>/Cd28<tm2.1Jmg> PMID:19398586
- Gm128: Gm128<Gt(OST18039)Lex>/Gm128<Gt(OST18039)Lex>
- Twist2: Twist2<tm1(cre)Dor>/Twist2<+> PMID:12756187; Twist2<tm1.1(cre)Dor>/Twist2<+> PMID:12553906
- Mbd3l1 (methyl-CpG binding domain protein 3-like 1): Mbd3l1<tm1Gpp>/Mbd3l1<tm1Gpp> PMID:15456747
- Sptan1: Sptan1<tm1.1Gnic>/Sptan1<tm1.1Gnic> PMID:17374614
- Pafah1b3: Pafah1b3<tm1Arai>/Pafah1b3<tm1Arai> PMID:12551946
- Chat: Chat<tm1(cre)Lowl>/Chat<+>; Chat<tm1(cre/ERT)Nat>/Chat<tm1(cre/ERT)Nat> PMID:19116659
- Veph1: Veph1<tm1Wtnb>/Veph1<tm1Wtnb> PMID:15388229
- Pkdrej: Pkdrej<tm1Osb>/Pkdrej<tm1Osb> PMID:27357688
- Niban1: Niban1<tm1Hin>/Niban1<tm1Hin> PMID:17588536
- Plpp5: Plpp5<tm1(KOMP)Mbp>/Plpp5<tm1(KOMP)Mbp> PMID:30042348
- Obox6: Obox6<tm1Hung>/Obox6<tm1Hung> PMID:17676645
- Gli2 (GLI-Kruppel family member GLI2): Gli2<tm4.1(Gli2)Alj>/Gli2<tm4.1(Gli2)Alj> PMID:11748151; Gli2<tm2.1Alj>/Gli2<tm3(Gli1)Alj> PMID:11748151
- Grina (glutamate receptor, ionotropic, N-methyl D-aspartate-associated protein 1 (glutamate binding)): Grina<tm1.1Ldh>/Grina<tm1.1Ldh>
- Lin28b: Lin28b<tm1.2Gqda>/Lin28b<tm1.2Gqda>
- Cfap161: Cfap161<tm1.2Gos>/Cfap161<tm1.2Gos> PMID:34172766
- Calcr: Calcr<tm1Dgen>/Calcr<tm1Dgen>
- Id3 (inhibitor of DNA binding 3): Id3<tm1Pzg>/Id3<+>
- Fam184b: Fam184b<tm1Mnkm>/Fam184b<tm1Mnkm> PMID:16807365
- Mef2a: Mef2a<tm1.1Limm>/Mef2a<tm1.1Limm> PMID:22496871
- Akap7: Akap7<tm1.1Gsm>/Akap7<tm1.1Gsm> PMID:23035250
- Mir92-1: Mir92-1<tm1.1Aven>/Mir92-1<tm1.1Aven> PMID:26029871
- Fmn1: Fmn1<tm1Zllr>/Fmn1<tm1Zllr> PMID:15198975
- Derl3: Derl3<Gt(IZ)1Zsj>/Derl3<Gt(IZ)1Zsj> PMID:11422294
- Crabp1: Crabp1<tm1Adg>/Crabp1<tm1Adg> PMID:7890139; Crabp1<tm1Ipc>/Crabp1<tm1Ipc> PMID:8090764
- Insl5: Insl5<tm1Dgen>/Insl5<tm1Dgen>; Insl5<tm1Dgen>/Insl5<tm1Dgen> PMID:23438439
- Cnmd: Cnmd<tm1Ref>/Cnmd<tm1Ref> PMID:12192060
- Rtn1: Rtn1<tm1Yanr>/Rtn1<tm1Yanr> PMID:28733667
- Dmxl2: Dmxl2<tm1a(EUCOMM)Wtsi>/Dmxl2<tm1a(EUCOMM)Wtsi>; Dmxl2<tm1a(EUCOMM)Wtsi>/Dmxl2<+> PMID:25248098
- Asic5: Asic5<tm2a(KOMP)Wtsi>/Asic5<tm2a(KOMP)Wtsi> PMID:24663811
- Hmgb3 (high mobility group box 3): Hmgb3<tm2Dmb>/Y PMID:12714519
- Frat1: Frat1<tm1Brn>/Frat1<tm1Brn> PMID:10534617
- Gna15 (guanine nucleotide binding protein, alpha 15): Gna15<tm1Tmw>/Gna15<tm1Tmw> PMID:10629036
- Mapkapk5: Mapkapk5<tm1Mgl>/Mapkapk5<tm1Mgl> PMID:14560018
- Coro2b: Coro2b<tm1.1Cya>/Coro2b<tm1.1Cya> PMID:31221975
- Txndc12: Txndc12<Gt(OST69558)Lex>/Txndc12<Gt(OST69558)Lex>
- Frmd8: Frmd8<tm1.1(KOMP)Vlcg>/Frmd8<tm1.1(KOMP)Vlcg> PMID:29897336
- Pcdhac2: Pcdhac2<tm1Mrc>/Pcdhac2<tm1Mrc> PMID:17572674
- Ccr6: Ccr6<tm1Dgen>/Ccr6<tm1Dgen>
- Gcnt4: Gcnt4<tm1Jxm>/Gcnt4<tm1Jxm> PMID:19349303
- Proz: Proz<tm1Gjb>/Proz<tm1Gjb> PMID:10829076
- Tada3: Tada3<tm1.1Viba>/Tada3<tm1.1Viba> PMID:22736770
- Mirc1: Mirc1<tm1.1Tyj>/Mirc1<tm1.1Tyj> PMID:18329372
- Nek6: Nek6<tm1Dgen>/Nek6<tm1Dgen>
- Smarcc2: Smarcc2<tm1.1Stoy>/Smarcc2<tm1.1Stoy> PMID:23643363
- Casz1: Casz1<tm2(cre/ERT2)Flc>/Casz1<+> PMID:25953344
- Zdhhc20: Zdhhc20<em1.1Jdo>/Zdhhc20<em1.1Jdo> PMID:38733589
- Ncoa1: Ncoa1<tm1Jkr>/Ncoa1<tm1Jkr> PMID:9990068; Ncoa1<tm1Hkaw>/Ncoa1<tm1Hkaw> PMID:15312245
- Fank1: Fank1<em1Mngx>/Fank1<em1Mngx> PMID:31086747
- Coro1c: Coro1c<tm1a(KOMP)Wtsi>/Coro1c<tm1a(KOMP)Wtsi>
- Gars1: Gars1<Gt(XM256)6Byg>/Gars1<+> PMID:16982418
- Cacng4 (calcium channel, voltage-dependent, gamma subunit 4): Cacng4<tm1Frk>/Cacng4<tm1Frk> PMID:15677329; Cacng4<tm1Dgen>/Cacng4<tm1Dgen>
- Irf5: Irf5<tm1Ppr>/Irf5<tm1Ppr>
- Fgf10: Fgf10<tm1.2Sms>/Fgf10<tm1.2Sms> PMID:20171206
- Crb3: Crb3<tm1.1Lprs>/Crb3<tm1.1Lprs> PMID:26631503
- Nkx6-2: Nkx6-2<tm1Qiu>/Nkx6-2<tm1Qiu> PMID:11390667; Nkx6-2<tm1Ercs>/Nkx6-2<tm1Ercs> PMID:11567614
- Glt8d1: Glt8d1<Gt(OST464546)Lex>/Glt8d1<Gt(OST464546)Lex>
- Vegfd: Vegfd<tm1Mach>/Vegfd<tm1Mach> PMID:15743836; Vegfd<tm1Mach>/Y PMID:15743836
- Cc2d1b (coiled-coil and C2 domain containing 1B): Cc2d1b<tm1a(KOMP)Wtsi>/Cc2d1b<tm1a(KOMP)Wtsi> PMID:26720614; Cc2d1b<tm1c(KOMP)Wtsi>/Cc2d1b<tm1c(KOMP)Wtsi> PMID:26720614
- Bcl2l10: Bcl2l10<tm1Pmc>/Bcl2l10<tm1Pmc> PMID:12215543
- Mras: Mras<Gt(OST108223)Lex>/Mras<Gt(OST108223)Lex> PMID:16980617
- Nfix: Nfix<tm1Rmg>/Nfix<tm1Rmg> PMID:18477394
- Aars2: Aars2<tm1.1Htyy>/Aars2<+> PMID:29228266; Aars2<tm2.1Htyy>/Aars2<+> PMID:29228266
- 4921539E11Rik (RIKEN cDNA 4921539E11 gene): 4921539E11Rik<em1Osb>/4921539E11Rik<em1Osb> PMID:34290169
- Intu: Intu<tm1.1Aliu>/Intu<tm1.1Aliu> PMID:20067783
- Spmap2l: Spmap2l<tm1b(KOMP)Wtsi>/Spmap2l<tm1b(KOMP)Wtsi> PMID:27357688
- Lrrc36: Lrrc36<tm1.1Osb>/Lrrc36<tm1.1Osb> PMID:27357688
- Tead2: Tead2<tm1Hssk>/Tead2<tm1Hssk> PMID:18332127
- Mef2c: Mef2c<m1Anu>/Mef2c<+>
- Tpcn2: Tpcn2<tm1Lex>/Tpcn2<tm1Lex>
- Adam1b: Adam1b<tm1Tba>/Adam1b<tm1Tba> PMID:16407235
- Col1a1: Col1a1<tm1(tetO-mCherry)Eggn>/Col1a1<tm1(tetO-mCherry)Eggn> PMID:17554301; Col1a1<tm1(tetO-Vegfc)Mmul>/Col1a1<+>; Col1a1<tm1(tetO-cas9)Sho>/Col1a1<tm1(tetO-cas9)Sho>
- Ccnd1: Ccnd1<tm2Phin>/Ccnd1<tm2Phin> PMID:17699765; Ccnd1<tm4Pisc>/Ccnd1<tm4Pisc> PMID:20090754; Ccnd1<tm3Pisc>/Ccnd1<tm4Pisc> PMID:20090754; 3 more
- Runx1: Runx1<tm1Dow>/Runx1<+> PMID:8565077; Runx1<tm1Buch>/Runx1<tm1Buch> PMID:11265752; Runx1<tm4Dow>/Runx1<tm4Dow> PMID:14630789; 5 more
- Smn1: Smn1<tm1Jme>/Smn1<tm1Jme> PMID:10749994; Smn1<tm1.1Jme>/Smn1<+> PMID:10749994; Smn1<tm6(SMN2)Mrph>/Smn1<tm6(SMN2)Mrph> PMID:22802075
- Tbx4: Tbx4<tm1.2Pa>/Tbx4<tm1.2Pa> PMID:17164415; Tbx4<tm1(cre)Tmj>/Tbx4<tm1(cre)Tmj> PMID:21932311
- Irak1: Irak1<tm1.1Pcoh>/Irak1<tm1.1Pcoh> PMID:22007846; Irak1<tm1.1Pcoh>/Y PMID:22007846
- Txlng: Txlng<Gt(RRJ292)Byg>/Y; Txlng<tm1.2Star>/Txlng<+> PMID:24440290
- Sgcb: Sgcb<em1Isrd>/Sgcb<em1Isrd> PMID:29360879
- Bcl2l11: Bcl2l11<tm1.1Jad>/Bcl2l11<+> PMID:11709185
- Mylk: Mylk<tm1Mzhu>/Mylk<tm1Mzhu> PMID:18586037; Mylk<tm1.1Bph>/Mylk<tm1.1Bph> PMID:24151072
- Igfbp2: Igfbp2<Gt(OST365171)Lex>/Igfbp2<Gt(OST365171)Lex>
- Pop4 (processing of precursor 4, ribonuclease P/MRP family, (S. cerevisiae)): Pop4<em1Mvw>/Pop4<+>
- Cd8a: Cd8a<tm1.1Welm>/Cd8a<tm1.1Welm> PMID:12049715; Cd8a<tm1.1(cre)Koni>/Cd8a<+>
- Snrpn: Snrpn<tm1Cbr>/Snrpn<tm1Cbr> PMID:9590284; Snrpn<tm3Alb>/Snrpn<tm3Alb> PMID:10400982; Snrpn<tm3Alb>/Snrpn<+> PMID:10400982
- Magoh: Magoh<tm1c(KOMP)Dlsi>/Magoh<tm1c(KOMP)Dlsi> PMID:24771530
- Kcna3: Kcna3<tm1Lys>/Kcna3<tm1Lys> PMID:12878608
- Garin2: Garin2<em1Maq>/Garin2<em1Maq> PMID:37992210
- Rps27l: Rps27l<em2(Rps27)Mbar>/Rps27l<em2(Rps27)Mbar> PMID:37306301
- Fkrp: Fkrp<tm1.1Scbr>/Fkrp<tm1.1Scbr> PMID:19155270
- Icmt: Icmt<tm1Mbrg>/Icmt<tm1Mbrg> PMID:14966563
- Zkscan3: Zkscan3<em1Fink>/Zkscan3<em1Fink> PMID:28581889
- Celf4: Celf4<tm1a(EUCOMM)Wtsi>/Celf4<tm1a(EUCOMM)Wtsi>
- Septin6: Septin6<tm1Nosa>/Y PMID:16314519; Septin6<tm1Nosa>/Septin6<tm1Nosa> PMID:16314519
- Tinf2: Tinf2<tm2.1Tdl>/Tinf2<tm2.1Tdl> PMID:24449270
- Zfp385a: Zfp385a<Gt(PT1-ATG)1Ber>/Zfp385a<Gt(PT1-ATG)1Ber> PMID:10585558
- Pkd1: Pkd1<tm1.1Djmp>/Pkd1<tm1.1Djmp> PMID:15496422; Pkd1<tm1.1Bol>/Pkd1<tm1.1Bol> PMID:19255143; Pkd1<tm2.1Bol>/Pkd1<tm2.2Bol> PMID:19774080; 5 more
- Agpat4 (1-acylglycerol-3-phosphate O-acyltransferase 4): Agpat4<tm1Lex>/Agpat4<tm1Lex>
- Exosc3: Exosc3<tm2.1Vlcg>/Exosc3<tm2.1Vlcg> PMID:23918385
- Dnm1: Dnm1<tm2.1Pdc>/Dnm1<tm2.1Pdc> PMID:20059951
- Rb1cc1 (RB1-inducible coiled-coil 1): Rb1cc1<tm1.1Guan>/Rb1cc1<tm1.1Guan> PMID:17015619
- Pdgfc: Pdgfc<tm1Hdin>/Pdgfc<tm1Hdin> PMID:17941048
- Epb41l2 (erythrocyte membrane protein band 4.1 like 2): Epb41l2<tm1.1Aliv>/Epb41l2<tm1.1Aliv> PMID:19225127
- Ralb (Ras like proto-oncogene B): Ralb<tm1.1Cjm>/Ralb<tm1.1Cjm> PMID:23063435
- Nmnat2: Nmnat2<Gt(EUCE0262a08)Hmgu>/Nmnat2<Gt(RRF238)Byg> PMID:23946398
- S100g: S100g<del1>/S100g<del1> PMID:16895982; S100g<tm1Ebje>/S100g<tm1Ebje> PMID:17696760
- Gsr: Gsr<a1Neu>/Gsr<a1Neu> PMID:10218442
- Psip1: Psip1<tm1Eng>/Psip1<tm1Eng> PMID:17639082
- B3galt5: B3galt5<tm1Dgen>/B3galt5<tm1Dgen>
- Pcdhac1: Pcdhac1<tm1Mrc>/Pcdhac1<tm1Mrc> PMID:17572674
- Jmjd4: Jmjd4<tm1.2Khh>/Jmjd4<tm1.2Khh> PMID:27147518
- Agrp: Agrp<tm1Sqn>/Agrp<tm1Sqn> PMID:12077332
- Pip5k1a: Pip5k1a<Gt(OST43713)Lex>/Pip5k1a<Gt(OST43713)Lex>
- Fhl2: Fhl2<tm1Chen>/Fhl2<tm1Chen> PMID:11003643
- Foxa2: Foxa2<tm1Khk>/Foxa2<tm1Khk> PMID:10866673; Foxa2<tm1(cre/ERT2)Hssk>/Foxa2<tm1(cre/ERT2)Hssk> PMID:23359409; Foxa2<tm2.1Heli>/Foxa2<tm2.1Heli> PMID:23712942
- Scel: Scel<tm1Hba>/Scel<tm1Hba> PMID:16028229
- Msln: Msln<tm1Ipa>/Msln<tm1Ipa> PMID:10733593
- Efemp1: Efemp1<tm1Lex>/Efemp1<tm1Lex>
- Calca (calcitonin/calcitonin-related polypeptide, alpha): Calca<tm1.1(EGFP/HBEGF)Mjz>/Calca<+> PMID:22563493
- Isl2: Isl2<tm1(Epha3)Grl>/Isl2<tm1(Epha3)Grl> PMID:10929715; Isl2<tm1Gan>/Isl2<tm1Gan> PMID:18434421
- Sim1: Sim1<tm1.2Az>/Sim1<tm1.2Az> PMID:14982752
- Scn9a: Scn9a<tm1.1Vlcg>/Scn9a<tm1.1Vlcg> PMID:23918385
- Nr1h3: Nr1h3<tm1Gstr>/Nr1h3<tm1Gstr> PMID:11238557
- Slc30a10: Slc30a10<tm1Sommu>/Slc30a10<tm1Sommu> PMID:28461334
- Rab3d: Rab3d<tm1Rja>/Rab3d<tm1Rja> PMID:15269275
- Gt(ROSA)26Sor (gene trap ROSA 26, Philippe Soriano): Gt(ROSA)26Sor<tm1Sor>/Gt(ROSA)26Sor<tm1Sor> PMID:9916792; Gt(ROSA)26Sor/Gt(ROSA)26Sor PMID:9108056; Gt(ROSA)26Sor<tm1(cre/ERT)Nat>/Gt(ROSA)26Sor<tm1(cre/ERT)Nat> PMID:12657690; 128 more
- Nkx2-6: Nkx2-6<tm1Siz>/Nkx2-6<tm1Siz> PMID:10733590
- Prss35: Prss35<tm1Lex>/Prss35<tm1Lex> PMID:23451081
- Gsk3a: Gsk3a<tm1Dral>/Gsk3a<tm1Dral> PMID:15791206
- Arpc4: Arpc4<tm1c(EUCOMM)Wtsi>/Arpc4<tm1c(EUCOMM)Wtsi> PMID:29113991
- Pnmt: Pnmt<tm2.1Sne>/Pnmt<tm2.1Sne> PMID:22706789
- Drd1: Drd1<tm2Jcd>/Drd1<+> PMID:9822743; Drd1<tm2.1Stl>/Drd1<tm2.1Stl> PMID:24843151
- Tln2: Tln2<Gt(RRI434)Byg>/Tln2<Gt(RRI434)Byg> PMID:16202389; Tln2<Gt(S1-6D1)Sor>/Tln2<Gt(S1-6D1)Sor> PMID:19220457; Tln2<tm1Crit>/Tln2<tm1Crit>
- Cd44: Cd44<tm2Ugu>/Cd44<tm2Ugu>
- Gfi1: Gfi1<tm2.1(GFP/cre/ERT2)Gan>/Gfi1<tm2.1(GFP/cre/ERT2)Gan> PMID:31077553; Gfi1<tm2.1(GFP/cre/ERT2)Gan>/Gfi1<+> PMID:31077553
- Wap: Wap<tm1(cre)Arge>/Wap<tm1(cre)Arge> PMID:11494122
- Kif21a: Kif21a<tm2Ece>/? PMID:24656932; Kif21a<tm3Ece>/Kif21a<+> PMID:24656932
- Yy1: Yy1<tm2.1Yshi>/Yy1<tm2.1Yshi> PMID:16611997
- Th: Th<tm1Gfng>/Th<+> PMID:16876957; Th<tm1(cre)Te>/Th<tm1(cre)Te> PMID:15452869; Th<tm1(cre/Esr1)Nat>/Th<tm1(cre/Esr1)Nat> PMID:19116659
- Mirc21: Mirc21<tm1.1Aven>/Mirc21<tm1.1Aven>
- Lyzl1: Lyzl1<em1Osb>/Lyzl1<em1Osb> PMID:27357688
- Fmr1nb: Fmr1nb<em1Osb>/Fmr1nb<em1Osb> PMID:27357688
- Prox1: Prox1<tm3(cre/ERT2)Gco>/Prox1<tm3(cre/ERT2)Gco> PMID:17908929
- Gpr55: Gpr55<tm1Lex>/Gpr55<tm1Lex>
- Arhgap19: Arhgap19<Gt(YHD020)Byg>/Arhgap19<Gt(YHD020)Byg> PMID:22045912
- Rbpj: Rbpj<tm1.1Wtp>/Rbpj<tm1.1Wtp>
- Slc4a2: Slc4a2<tm1Jmed>/Slc4a2<+> PMID:14673081
- Cthrc1: Cthrc1<tm1Hssk>/Cthrc1<tm1Hssk> PMID:18606138
- Ptpn3: Ptpn3<Gt(RRR012)Byg>/Ptpn3<Gt(RRR012)Byg> PMID:17339465; Ptpn3<Gt(RRS555)Byg>/Ptpn3<Gt(RRS555)Byg> PMID:17339465; Ptpn3<tm1Pdk>/Ptpn3<tm1Pdk> PMID:17339465
- Ndufs4: Ndufs4<tm1Rpa>/Ndufs4<tm1Rpa> PMID:18396137
- Tra2b: Tra2b<tm1.1Bwir>/Tra2b<tm1.1Bwir> PMID:20190275
- Hycc1: Hycc1<tm1Vlcg>/Hycc1<tm1Vlcg> PMID:26571211
- Ftmt: Ftmt<tm1Mdf>/Ftmt<tm1Mdf>
- Cftr: Cftr<tm2Kth>/Cftr<tm2Kth> PMID:7560099; Cftr<tm1Cwr>/Cftr<tm1Cwr> PMID:18802965
- Sp6: Sp6<tm1Ibmm>/Sp6<+> PMID:18297738
- Zfpm1: Zfpm1<tm3Sho>/Zfpm1<tm3Sho> PMID:11940669
- Spaca3: Spaca3<tm1Osb>/Spaca3<tm1Osb> PMID:27357688
- Tsga13: Tsga13<tm1.1Osb>/Tsga13<tm1.1Osb> PMID:27357688
- Fdcsp: Fdcsp<tm1Lex>/Fdcsp<tm1Lex>
- Nt5el: Nt5el<tm1a(KOMP)Wtsi>/Nt5el<tm1a(KOMP)Wtsi> PMID:24652767
- Igh-J: Igh-J<tm1Bds>/Igh-J<+> PMID:11564791; Igh-J<tm1Bds>/Igh-J<tm1Bds> PMID:15950740
- Fosl1: Fosl1<tm2Wag>/Fosl1<tm2Wag> PMID:15229648
- Cbx5: Cbx5<Gt(W205C07)Wrst>/Cbx5<Gt(W205C07)Wrst>
- Cfap126: Cfap126<tm1.1(icre)Heli>/Cfap126<tm1.1(icre)Heli> PMID:22153975
- Rhebl1: Rhebl1<tm1.1Pfw>/Rhebl1<tm1.1Pfw> PMID:21238928
- Zcchc13: Zcchc13<tm1Osb>/Zcchc13<tm1Osb> PMID:27357688
- Hk2: Hk2<tm1.1Uku>/Hk2<tm1.1Uku>
- Ndst3 (N-deacetylase/N-sulfotransferase (heparan glucosaminyl) 3): Ndst3<m1Anu>/Ndst3<m1Anu>
- Cdc25a: Cdc25a<tm1Hpw>/Cdc25a<tm1Hpw> PMID:19273838
- Ireb2: Ireb2<tm1.1Mwh>/Ireb2<tm1.1Mwh> PMID:16283625
- Axin2: Axin2<canp>/Axin2<tm1Wbm> PMID:21555575
- Irf1: Irf1<tm1Mak>/Irf1<+> PMID:8402903
- Myog: Myog<tm1Sjb>/Myog<tm1Whk> PMID:14966278
- Rbl1: Rbl1<tm1Tyj>/Rbl1<+> PMID:8682293; Rbl1<tm1Tyj>/Rbl1<tm1Tyj> PMID:8682293
- Smim23: Smim23<em1Osb>/Smim23<em1Osb> PMID:27357688
- Slx: Slx<em1.1Jbmu>/Y PMID:31630956
- Terf1 (telomeric repeat binding factor 1): Terf1<tm1Tdl>/Terf1<+> PMID:12944479
- Fzd4: Fzd4<tm2.1Nat>/Fzd4<tm2.1Nat> PMID:19837032
- Coq7: Coq7<tm2Hek>/Coq7<tm2Hek> PMID:23847050
- Rfng: Rfng<tm1Grid>/Rfng<tm1Grid> PMID:12001066; Rfng<tm2.1Tfv>/Rfng<tm2.1Tfv> PMID:10391239
- Pappa: Pappa<tm1Lex>/Pappa<tm1Lex> PMID:23748359
- Kmt5a: Kmt5a<tm1.1Dare>/Kmt5a<tm1.1Dare> PMID:19223465
- Pabpc6: Pabpc6<em1Sikas>/Pabpc6<em1Sikas> PMID:38281153
- Dpep1: Dpep1<tm1Mwl>/Dpep1<tm1Mwl> PMID:9560193
- Dpf3: Dpf3<tm1.1Grc>/Dpf3<tm1.1Grc>
- Pttg1ip2: Pttg1ip2<em1Osb>/Pttg1ip2<em1Osb> PMID:27357688
- Impa1: Impa1<Rgsc01827>/Impa1<Rgsc01827> PMID:24554717
- Rflnb: Rflnb<tm1Sia>/Rflnb<tm1Sia> PMID:15661651; Rflnb<tm1Sia>/Rflnb<tm1Sia> PMID:24436304
- Pim1 (Pim1, proto-oncogene, serine/threonine kinase): Pim1<tm1Mjn>/Pim1<tm1Mjn> PMID:23509290
- Ncoa3: Ncoa3<tm2.1Jxu>/Ncoa3<tm2.1Jxu> PMID:18690289
- Tmco5a (transmembrane and coiled-coil domains 5A): Tmco5<em1Osb>/Tmco5<em1Osb> PMID:27357688
- Ptprcap: Ptprcap<tm1Tho>/Ptprcap<tm1Tho> PMID:10602003
- Map4: Map4<Gt(pGT1.8geo)2Pgr>/Map4<Gt(pGT1.8geo)2Pgr> PMID:9626500
- Cables2: Cables2<em2Utr>/Cables2<em2Utr> PMID:33949947
- Kcnmb2 (potassium large conductance calcium-activated channel, subfamily M, beta member 2): Kcnmb2<tm1.1Clin>/Kcnmb2<tm1.1Clin> PMID:25267913
- Tfap2a (transcription factor AP-2, alpha): Tfap2a<tm2Will>/Tfap2a<tm2Will> PMID:14975722; Tfap2a<tm2.1Will>/Tfap2a<tm2.1Will> PMID:25381013
- Ppef1: Ppef1<tm1Nat>/Ppef1<tm1Nat> PMID:11713293; Ppef1<tm1Nat>/Y PMID:11713293
- Oc90: Oc90<df1D8R>/Oc90<+> PMID:16245023; Oc90<df1H5R>/Oc90<+> PMID:16245023
- Atat1 (alpha tubulin acetyltransferase 1): Atat1<tm1.1Phep>/Atat1<tm1.1Phep> PMID:23748901
- Nr4a1: Nr4a1<m1Anu>/Nr4a1<m1Anu>
- Cacng3: Cacng3<tm1Ran>/Cacng3<tm1Ran> PMID:18753375
- Impa2: Impa2<Gt(OST203987)Lex>/Impa2<Gt(OST203987)Lex>; Impa2<Rgsc01362>/Impa2<Rgsc01362> PMID:24554717
- Ssh3: Ssh3<tm1Taue>/Ssh3<tm1Taue> PMID:18442045
- Dazap1: Dazap1<tm1.1Pyen>/Dazap1<tm1.1Pyen> PMID:18669443
- Pcp2: Pcp2<tm1(cre)Nobs>/Pcp2<tm1(cre)Nobs> PMID:15883005; Pcp2<tm1Bhk>/Pcp2<tm1Bhk> PMID:9204480; Pcp2<tm1Jim>/Pcp2<tm1Jim> PMID:9191112
- P2ry12: P2ry12<tm1Dgen>/P2ry12<tm1Dgen>
- Nrxn3: Nrxn3<tm2Sud>/Nrxn3<tm2Sud>
- Hbb: Hbb<s>/Hbb<s> PMID:17327478; Hbb<d5>/Hbb<d5> PMID:3749096; Hbb<d6>/Hbb<d6> PMID:3749096; 1 more
- Ass1: Ass1<tm1.1Ekoe>/Ass1<tm1.1Ekoe> PMID:23785515; Ass1<tm1.1Ekoe>/Ass1<tm1.2Ekoe> PMID:23785515
- Susd6: Susd6<tm1.1Geno>/Susd6<tm1.1Geno> PMID:24652652
- Pvalb: Pvalb<tm1(cre/ERT2)Zjh>/Pvalb<+>; Pvalb<tm1.1(cre)Aibs>/Pvalb<+> PMID:20023653; Pvalb<tm3.1(dre)Hze>/Pvalb<+>; 2 more
- Pou4f1: Pou4f1<tm1.1(cre)Tcba>/Pou4f1<tm1.1(cre)Tcba> PMID:24608965
- Cidec: Cidec<tm1.1Gonz>/Cidec<tm1.1Gonz> PMID:25477509
- Caap1: Caap1<em1Jcbs>/Caap1<em1Jcbs> PMID:30629682
- Sidt2: Sidt2<tm1Hzha>/Sidt2<tm1Hzha> PMID:23776622
- Jak1: Jak1<tm1Kuw>/Jak1<tm1Kuw> PMID:27671227
- Ptprj: Ptprj<tm1Fus>/Ptprj<tm1Fus> PMID:16792508
- Pkp4: Pkp4<Gt(pT1Betageo)1Ruiz>/Pkp4<Gt(pT1Betageo)1Ruiz> PMID:12904583
- Cetn3: Cetn3<tm1a(EUCOMM)Wtsi>/Cetn3<tm1a(EUCOMM)Wtsi> PMID:30647131; Cetn3<tm1d(EUCOMM)Wtsi>/Cetn3<tm1d(EUCOMM)Wtsi> PMID:30647131
- Tle2 (transducin-like enhancer of split 2): Tle2<tm1(KOMP)Vlcg>/Tle2<tm1(KOMP)Vlcg> PMID:33658226
- Pik3c3: Pik3c3<tm1Fawa>/Pik3c3<tm1Fawa> PMID:20439739
- Runx1t1: Runx1t1<tm1Buch>/Runx1t1<tm1Buch> PMID:11265752
- Tsc2: Tsc2<tm1.1Mjg>/Tsc2<tm1.1Mjg> PMID:17245776; Tsc2<tm1Kido>/Tsc2<tm1Kido> PMID:18316403; Tsc2<tm2.1Djk>/Tsc2<tm2.1Djk> PMID:19357198; 1 more
- Bin2: Bin2<tm1.2Beni>/Bin2<tm1.2Beni> PMID:32750041
- Dnaja3: Dnaja3<tm1Jdl>/Dnaja3<tm1Jdl> PMID:14993262
- Fgf21: Fgf21<tm1.2Djm>/Fgf21<tm1.2Djm> PMID:19541642
- Mrgprd: Mrgprd<tm4.1(COP4)Mjz>/Mrgprd<tm4.1(COP4)Mjz> PMID:19846708; Mrgprd<tm5Mjz>/Mrgprd<tm5Mjz> PMID:15629699
- Fuca2 (fucosidase, alpha-L- 2, plasma): Fuca2<tm1Lex>/Fuca2<tm1Lex>
- Mafb: Mafb<tm1.1Good>/Mafb<tm1.1Good> PMID:24327562; Mafb<em1Hts>/Mafb<+> PMID:29779709
- Syne3: Syne3<tm1.2Nki>/Syne3<tm1.2Nki> PMID:23761073
- Itgax: Itgax<tm1Bll>/Itgax<tm1Bll> PMID:15210787
- Rbm41: Rbm41<Gt(W007A05)Wrst>/Y
- Csf2rb2: Csf2rb2<tm1Mur>/Csf2rb2<tm1Mur> PMID:7697542
- Izumo1r: Izumo1r<tm1Salb>/Izumo1r<tm1Salb> PMID:23651732
- Ehmt1 (euchromatic histone methyltransferase 1): Ehmt1<tm2Yshk>/Ehmt1<tm2Yshk> PMID:23892084
- Piezo1: Piezo1<Gt(RST343)Byg>/Piezo1<+> PMID:24958852
- Nt5c2: Nt5c2<tm1.1Mhrd>/Nt5c2<tm1.1Mhrd> PMID:28325731
- Mycl: Mycl<tm1Rdp>/Mycl<tm1Rdp> PMID:8657155; Mycl<tm1.1Rne>/Mycl<tm1.1Rne>
- Lyzl4: Lyzl4<tm1.1Osb>/Lyzl4<tm1.1Osb> PMID:27357688
- Nrxn2: Nrxn2<tm2Sud>/Nrxn2<tm2Sud>; Nrxn2<tm4Sud>/Nrxn2<tm4Sud>
- Galr1: Galr1<tm1Dgen>/Galr1<tm1Dgen>
- Cspg4: Cspg4<tm1.1(cre/ERT2)Fki>/Cspg4<+> PMID:24578301
- Nphs1 (nephrosis 1, nephrin): Nphs1<tm1Afrn>/Nphs1<+>
- Olfml3: Olfml3<tm1Mike>/Olfml3<tm1Mike> PMID:16172977
- Vamp3: Vamp3<tm1Jpes>/Vamp3<tm1Jpes> PMID:11238894
- Ltbr: Ltbr<tm1.1Thhe>/Ltbr<tm1.1Thhe> PMID:22357629
- Trim69: Trim69<em1Jsha>/Trim69<em1Jsha> PMID:33273151
- Gpr83: Gpr83<tm1.1Ayr>/Gpr83<tm1.1Ayr> PMID:17893329
- Zbtb33: Zbtb33<tm1.1Bird>/Y PMID:16354691; Zbtb33<tm1.1Bird>/Zbtb33<tm1.1Bird> PMID:16354691
- Emx1 (empty spiracles homeobox 1): Emx1<tm1(cre)Ito>/Emx1<tm1(cre)Ito> PMID:10963597; Emx1<tm1(cre)Krj>/Emx1<tm1(cre)Krj> PMID:12151506; Emx1<tm1.1(cre)Ito>/Emx1<tm1.1(cre)Ito>
- Ktn1: Ktn1<tm1.2Kpf>/Ktn1<tm1.2Kpf> PMID:11486041; Ktn1<tm1.1Kpf>/Ktn1<tm1.1Kpf> PMID:11486041
- Tor1a (torsin family 1, member A (torsin A)): Tor1a<tm4.1Wtd>/Tor1a<tm4.1Wtd> PMID:26370418
- Rcor1: Rcor1<tm2.1Gman>/Rcor1<tm2.1Gman> PMID:24652990
- Nono: Nono<Gt(E089G04)Wrst>/Y
- Irf8: Irf8<tm2.1Hm>/Irf8<tm2.1Hm> PMID:25024380
- Depp1: Depp1<tm1(EGFP/cre)Shin>/Depp1<tm1(EGFP/cre)Shin> PMID:15977181
- Ceacam9: Ceacam9<tm1Wzm>/Ceacam9<tm1Wzm> PMID:10982830
- Pros1: Pros1<tm1Grl>/Pros1<tm1Grl> PMID:19729839
- Ctnnal1: Ctnnal1<tm1.1Sjm>/Ctnnal1<tm1.1Sjm> PMID:26416744
- Folr2: Folr2<tm1Fnn>/Folr2<tm1Fnn> PMID:10508523
- Sin3b: Sin3b<tm1.1Rdp>/Sin3b<tm1.1Rdp> PMID:18332431
- Ctps2: Ctps2<Gt(AS1012)Wtsi>/Y; Ctps2<tm1d(EUCOMM)Hmgu>/Ctps2<tm1d(EUCOMM)Hmgu> PMID:38438357
- Erbb2: Erbb2<tm4(Erbb2)Mul>/Erbb2<tm4(Erbb2)Mul> PMID:15496447; Erbb2<tm5(Erbb2)Mul>/Erbb2<tm5(Erbb2)Mul> PMID:15496447; Erbb2<tm6(Erbb2)Mul>/Erbb2<tm6(Erbb2)Mul> PMID:15496447; 1 more
- Chd1: Chd1<tm1.1Alsr>/Chd1<tm1.1Alsr> PMID:25620209
- Tmprss2: Tmprss2<tm1Psn>/Tmprss2<tm1Psn> PMID:16428450
- Tfeb: Tfeb<Gt(PT1-ATG)213Wrst>/Tfeb<Gt(PT1-ATG)213Wrst> PMID:9626501
- Ets2: Ets2<tm3Rgo>/Ets2<tm3Rgo> PMID:17977525; Ets2<m1Mhda>/Ets2<+>
- Itga9: Itga9<tm2Des>/Itga9<tm2Des> PMID:18633440
- Kat6b: Kat6b<m1Mhda>/Kat6b<+>
- Pkn3: Pkn3<tm1.2Mrl>/Pkn3<tm1.2Mrl> PMID:25234167; Pkn3<tm1Ajmc>/Pkn3<tm1Ajmc> PMID:26774483
- Aqr: Aqr<Gt(pT1Betageo)1Ruiz>/Aqr<Gt(pT1Betageo)1Ruiz> PMID:12904583; Aqr<Gt(PT1-ATG)193Wrst>/Aqr<Gt(PT1-ATG)193Wrst> PMID:8643689
- Grhl3: Grhl3<tm3.1Jane>/Grhl3<tm3.1Jane> PMID:22094257
- Fer: Fer<tm2Pag>/Fer<tm2Pag> PMID:11134346; Fer<tm1Pag>/Fer<tm1Pag> PMID:11134346
- Oosp2 (oocyte secreted protein 2): Oosp2<em1Osb>/Oosp2<em1Osb> PMID:32231122
- Tpi1: Tpi1<a-M5Neu>/Tpi1<a-M5Neu> PMID:2055457; Tpi1<a-M1Neu>/Tpi1<+> PMID:2693209; Tpi1<a-M2Neu>/Tpi1<+> PMID:2693209; 2 more
- Ccrl2: Ccrl2<tm1Dgen>/Ccrl2<tm1Dgen>
- Slitrk4: Slitrk4<tm1.1Jaru>/Slitrk4<tm1.1Jaru> PMID:38736483
- Foxg1: Foxg1<tm1(cre)Skm>/Foxg1<+> PMID:10837119
- Tug1: Tug1<tm1Vlcg>/Tug1<tm1Vlcg> PMID:24381249
- Pzp2: Pzp<tm1Vln>/Pzp<+> PMID:7544347
- Dll1: Dll1<tm1.1(cre/ERT2)Cle>/Dll1<+> PMID:23000963
- Apobec2: Apobec2<tm1Msn>/Apobec2<tm1Msn> PMID:16055735
- Rasgrp3: Rasgrp3<Gt(Pt1-ATG)1Vb>/Rasgrp3<Gt(Pt1-ATG)1Vb> PMID:15572660
- Ikbkg: Ikbkg<tm1.1Chtr>/Ikbkg<tm1.1Chtr> PMID:19635861
- Aopep: Aopep<Gt(GT411)Lmf>/Aopep<Gt(GT411)Lmf> PMID:17803194
- Lbh: Lbh<tm1.1Kbri>/Lbh<tm1.1Kbri> PMID:23495064
- Tyr: Tyr<c-26DVT>/Tyr<+>; Tyr<c-ch83R>/Tyr<+>; Tyr<c-40H>/Tyr<c-40H>
- Smad2: Smad2<tm1Mwst>/Smad2<tm1Mwst> PMID:15452874; Smad2<tm1.1Mwst>/Smad2<tm1.1Mwst> PMID:15452874; Smad2<tm1.1Mwst>/Smad2<tm1.2Mwst> PMID:15452874; 3 more
- Mrgprb4: Mrgprb4<tm1And>/Mrgprb4<tm1And> PMID:17618277
- Esr2: Esr2<tm1Dgen>/Esr2<tm1Dgen>
- Npy1r: Npy1r<tm1Wpg>/Npy1r<tm1Wpg> PMID:12859678
- Mcrs1: Mcrs1<tm1.1Ndj>/Mcrs1<tm1.1Ndj> PMID:25816988
- Ndn: Ndn<tm1Alb>/Ndn<tm1Alb> PMID:10319852; Ndn<tm1Alb>/Ndn<+> PMID:10319852
- Notch4: Notch4<tm1Grid>/Notch4<tm1Grid> PMID:10837027; Notch4<tm1.1(cre/ERT2)Sat>/Notch4<+> PMID:21991352
- Slc17a9: Slc17a9<tm1.1Rpa>/Slc17a9<tm1.1Rpa>
- Tmem41a: Tmem41a<Gt(OST118933)Lex>/Tmem41a<Gt(OST118933)Lex>
- Dot1l: Dot1l<tm1.1Saam>/Dot1l<tm1.1Saam> PMID:21741597; Dot1l<tm1Wezh>/Dot1l<tm1Wezh> PMID:21159644; Dot1l<tm1.1Wezh>/Dot1l<tm1.1Wezh> PMID:21159644
- Erg: Erg<tm1Poet>/Erg<tm1Poet> PMID:22932696
- Kras: Kras<tm1Epa>/Kras<tm1Epa> PMID:14645534; Kras<tm1Mok>/Kras<+> PMID:9294608; Kras<tm2(Kras)Rdl>/Kras<tm2(Kras)Rdl> PMID:15864294
- Pcolce2: Pcolce2<tm1Ccb>/Pcolce2<tm1Ccb> PMID:17683113
- Fgfr2: Fgfr2<tm1Cxd>/Fgfr2<+> PMID:9435295; Fgfr2<tm2Dsn>/Fgfr2<tm2Dsn> PMID:11274405; Fgfr2<tm2.2Dsn>/Fgfr2<+> PMID:11274405; 2 more
- Pif1: Pif1<tm1Leah>/Pif1<tm1Leah> PMID:17130244
- Tubg2: Tubg2<tm1Sts>/Tubg2<tm1Sts> PMID:15893303
- Sox2: Sox2<tm1Lpev>/Sox2<+> PMID:16651659; Sox2<tm2Lpev>/Sox2<+> PMID:16651659; Sox2<tm2Lpev>/Sox2<tm2Lpev> PMID:16651659; 8 more
- Sos2: Sos2<tm1Esn>/Sos2<tm1Esn> PMID:10938118
- Txnrd1: Txnrd1<tm1Ees>/Txnrd1<tm1Ees> PMID:17697936
- Mirc16: Mirc16<tm1.2Flv>/Mirc16<tm1.2Flv> PMID:23623381
- Rab1b: Rab1b<Gt(OST191074)Lex>/Rab1b<Gt(OST191074)Lex>
- Mllt6: Mllt6<Gt(AC0433)Wtsi>/Mllt6<Gt(AC0433)Wtsi> PMID:21170927
- Pld5: Pld5<tm1a(KOMP)Wtsi>/Pld5<tm1a(KOMP)Wtsi> PMID:24652767
- Lypd8: Lypd8<tm1Lex>/Lypd8<tm1Lex>
- Ecrg4: Ecrg4<tm1Lex>/Ecrg4<tm1Lex>
- Gip: Gip<tm1.1Gmost>/Gip<tm1.1Gmost>
- Macroh2a1: Macroh2a1<tm1Peh>/Macroh2a1<tm1Peh> PMID:17242180
- Bmp2: Bmp2<tm1Jfm>/Bmp2<tm1Jfm> PMID:15986484; Bmp2<tm1Jfm>/Bmp2<tm1.1Jfm> PMID:15986484
- Grin2c: Grin2c<tm1Mwa>/Grin2c<tm1Mwa> PMID:15317856; Grin2c<tm1Bnno>/Grin2c<tm1Bnno> PMID:17276696
- Hmbs: Hmbs<tm2Uam>/Hmbs<tm2Uam> PMID:8563760
- Snord116: Snord116<tm1Uta>/Snord116<tm1Uta> PMID:18320030
- Cc2d1a: Cc2d1a<tm1.1Thkn>/Cc2d1a<tm1.1Thkn> PMID:26720614
- Snai3: Snai3<tm1.1Grid>/Snai3<tm1.1Grid> PMID:23762348; Snai3<tm2.1Grid>/Snai3<tm2.1Grid> PMID:23762348; Snai3<tm2.2Grid>/Snai3<tm2.2Grid> PMID:23762348; 1 more
- Ptk2: Ptk2<tm3.1Guan>/Ptk2<tm3.1Guan> PMID:23255596
- Gnptab: Gnptab<nym>/Gnptab<+> PMID:25107912
- Tor1b: Tor1b<tm1.1Wtd>/Tor1b<tm1.1Wtd> PMID:32202496
- Chrnb2: Chrnb2<tm1Mdb>/Chrnb2<tm1Mdb> PMID:10531434
- Pias4: Pias4<tm1Hwu>/Pias4<tm1Hwu> PMID:15169916
- Chst7: Chst7<tm1(KOMP)Vlcg>/Chst7<tm1(KOMP)Vlcg> PMID:30867513
- Blm: Blm<tm2Brd>/Blm<tm3Brd> PMID:11101838
- Tex22: Tex22<tm1.1Osb>/Tex22<tm1.1Osb> PMID:27357688
- Pcdhga1: Pcdhga1<tm1Mrc>/Pcdhga1<tm1Mrc> PMID:17572674
- Angptl1: Angptl1<tm1Hung>/Angptl1<tm1Hung> PMID:17676644
- Avpr1a: Avpr1a<tm1Lex>/Avpr1a<tm1Lex>
- Luc7l: Luc7l<Gt(pUHachi)8070Imeg>/Luc7l<Gt(pUHachi)8070Imeg> PMID:15474286

Phenotype: no abnormal phenotype detected
normal viability, fertility, appearance and behavior; reported phenotype is indistinguishable from controls
Identifier: MP:0002169
Synonyms: no phenotype: no defect detected; wild type; wild-type
Parent terms: is a normal phenotype
